Organism: Danio rerio
Source: ZFIN single-gene phenotypes, by affected structure or process
Aspect: biological process

Genes whose perturbation gives this phenotype (1):
- tnfsf18 (TNF superfamily member 18): (disrupted) WT + MO1-tnfsf18 ZDB-PUB-090716-24

Phenotype: regulation of tyrosine phosphorylation of STAT protein
Any process that modulates the frequency, rate or extent of the introduction of a phosphate group to a tyrosine residue of a STAT (Signal Transducer and Activator of Transcription) protein.
Identifier: GO:0042509
Parent terms: is a regulation of peptidyl-tyrosine phosphorylation
Regulates: regulates tyrosine phosphorylation of STAT protein
